Organism: Homo sapiens
Source: Enrichr library Elsevier Pathway Collection
Set type: genes taking part in a curated pathway
Resource: http://www.transgene.ru/disease-pathways/

Genes (15):
ARRB1, BAD, BRAF, CREB1, ELK1, GCG, GLP1R, GNAS, MAFA, MAP2K1, MAP2K2, MAPK1, MAPK3, NEUROD1, RAP1A

Gene set: GLP1R -> ARRB1 Signaling
